Organism: Rattus norvegicus
Source: Gene Ontology annotations
Aspect: biological process
Evidence codes: IEA electronic annotation

Genes annotated directly (1):
- Sirpa (signal-regulatory protein alpha): involved in, IEA

Further genes annotated to more specific terms (115):
C5ar1 Pde4b Ednrb Ccl4 Vav1 Dpep1 Trem1 Ccl5 Edn3 Ccdc92 Mcoln2 Ccl2 Irak4 Epx Lgals3 Ppial4d Syk Il17rc Wdr1 Prkca Cxcl17 Dapk2 Fcer1g Gpr35 Mmp9
Pecam1 Jam3 S100a8 Ccl11 Tnfsf11 Pla2g1b Coro1c Prtn3 Gp2 Cxcl10 Ror2 Ccl19 Gbf1 Pde4d Fam3d Il1b Itga1 Cxcr1 Trim55 Pf4 Ccr1 Trem3 Myo9b LOC134481532 Ccr2
Ptpro Vegfa Jagn1 Cxcr2 Arhgef5 Il17a Jaml Ctsg Cxcl13 Ccr7 Cx3cl1 Rpl13a Itga9 Spp1 Enpp1 S100a9 Ccr3 Cxcl9 Cxadr Ppib Kit Cxcl1 Cxcl6 Umod Cd177
Tafa4 Ccl1 Ccl7 Tgfb2 Srp54a Ccl24 Ppia Nup85 Itgam Emp2 Itgb2 Anxa1 Il17ra Prcd Ccl3 Calca Pdgfb Rac1 Cxcl2 Csf3r Ninj1 Chga Edn2 Fcgr2a Scg2
Ccl12 Msmp Cxcl3 Stat5b Cklf Prex1 Bsg Rps19 Cx3cr1 Vav3 Pikfyve Mmp2 Pik3ca Ifng Flt1

GO term: myeloid leukocyte migration
The movement of a myeloid leukocyte within or between different tissues and organs of the body.
Identifier: GO:0097529
Parent terms: is a leukocyte migration
Child terms with annotated genes: myeloid dendritic cell chemotaxis (3); monocyte chemotaxis (19); monocyte extravasation (4); granulocyte migration (84); mast cell migration (6); macrophage migration (24)
